Gene set: Cutaneous Pseudolymphoma
Species: Homo sapiens
Database: Harmonizome dataset DisGeNET Gene-Disease Associations
Link: https://www.disgenet.org/browser/0/1/0/C0311220
Set type: disease
Association: gene-disease associations curated from genetic association studies
Measurement: genetic association by data aggregation from genome-wide association and other genetic association studies

Genes (7):
BCL2, BCL6, IGH, MIB1, MKI67, MME, TNFRSF8
